DPF3 (double PHD fingers 3)
Homo sapiens, ChEA3 tissue library, all tissues

Content: genes co-expressed with the factor in samples of this tissue

Co-expressed genes (300):
ASCL4 RP11-90O23.1 ZNF781 RP11-383G10.1 CTD-2623N2.3 RP11-133L14.2 OVCH1 GS1-124K5.7 RP11-420A21.1 SNAPC5P1 HTR4 FGD6 RP11-700F16.2 OTUD7B ZNF37CP HERC2P7 RP11-252A24.8 RPL21P13 CLPSL2 CIPC CTC-360J11.4 AC060834.2 RPL21P122 ZFP30 PSMD12
C19orf67 FAM185BP TTLL13 NDUFA5 HTN3 SUMO4 PTPN14 CFAP77 NKAP SLC9D1 KCNJ14 SUCLG2P4 TAFA4 RP13-228J13.6 POTEC HPSE ZNF736 SEL1L2 EIF1AD LNP1 LY6G6F CTD-2006C1.10 AC016582.2 MYLK3 NPIPA2
CLEC1B USP9YP4 LDB3 CTXND1 RPL3L FAM13A MYOM1 SRD5A1 SMYD1 FCRL5 TEX35 ZNF425 MLIP CTD-2186M15.1 UNC45B CEP78 MAPRE2 LMOD2 CSRP3 TNNC1 SYNPO2L MYH7B CMYA5 SLC22A16 C10orf71
HTRA4 CKMT2 FITM1 MYL3 RP11-578F21.3 STYXL2 ACTN2 SPATA2P1 RP11-749H20.3 CYP2U1 TRIM54 TCAP NSA2 TRDN RBM24 MYOM2 NR1I3 TXLNB JPH2 PPP1R3C HSPB7 SMCO1 MYPN ZBTB47 FBXO40
CTNNA3 SULT1B1 KLHL38 ASB10 RP11-690G19.4 MB ADAMTS6 ITGAD PLN OR7D2 FAM111B ISM2 TMEM182 EEF1DP3 SRL PPP1R3A EEF1B2P3 PYGM TRIM63 MYH7 SMPX CORO6 PERM1 TACC2 USP13
PDE4DIP ATP11A CSTL1 RP11-176H8.1 LRRC14B AC013461.1 HRC SLC25A4 NRAP SCN4A SMTNL2 CKM OBSCN XIRP2 TTN CACNA1S ART3 SPEG SGCG CPN2 COX6A2 PITX3 MYOM3 MYO18B ADSS1
LRRC2 ALPK3 CASQ1 TXNDC12 PGAM2 TMEM38A HHATL APOBEC2 ENO3 PDLIM3 RP11-397E7.1 MYOZ1 ADPRHL1 MYOZ2 PCNX2 SGCA CAND2 RP11-453N18.1 ALPK2 AMPD1 ZNF37BP PEBP4 ATP2A1 ASB2 PDZRN3
POPDC1 SLN DHRS7C SNTA1 LRRC39 MYADML2 MYBPC2 TMOD4 SCART1 ANKRD23 CHST5 RYR1 DCAF6 SYPL2 MYOT MED23 PLPP7 OR11K1P RP11-286N22.8 MYLK2 KLHL31 MYF6 PRKAR2A SVIL NEXN
RP11-638L3.4 GABRR1 XIRP1 UCP3 GBP1P1 RP11-451G4.2 DCUN1D3 ASPA GALNTL5 RP11-680E19.1 HHAT RPL7P3 CH17-472G23.4 CLIC5 C15orf61 ATP2A2 SEMA6C FYCO1 AGBL4 HSPB6 PDGFA KCNJ12 SMTNL1 CAP2 AP000705.8
SHISA4 ACTA1 PPP1R12B SDC3 NT5C1A TNNT1 MYH2 SH3BGR GDF5-AS1 FABP3 FHOD3 COQ8A RP11-93O17.2 SYNPO MYBPC1 EPS15P1 RBM7 TNNI2 ASB4 UTP25 RP11-693N9.2 POPDC2 PPDPFL FHL5 ASB11
HJV CAVIN4 SPZ1 ALG10 KLHL41 FBP2 IGHVII-23-1 ARHGEF10 PFKM ANKRD36BP2 ARMC8 EFCAB6 TECRL SSH1 ASB15 KLHL40 RYR2 TRIM72 SAMD4A VAV3 TNNC2 TPM2 PDLIM5 CASQ2 RP11-766F14.2
SPHKAP NPY6RP MAP4 TNNT3 KLHL30 CA3 PPP2R3A CFL2 FHL3 FBXO15 ZC3H11D GPD1L MYL1 PPM1N FILIP1 TNNI1 STAC3 KLHL34 C16orf96 HSPB8 DSPP RP11-47I22.4 GYS1 ACTN3 GOLGA2P11
